COG2
Homo sapiens, Harmonizome dataset Pathway Commons Protein-Protein Interactions

component of oligomeric golgi complex 2. This gene encodes a subunit of the conserved oligomeric Golgi complex that is required for maintaining normal structure and activity of the Golgi complex. The encoded protein specifically interacts with the USO1 vesicle docking protein and may be necessary for normal Golgi ribbon formation and trafficking of Golgi enzymes. Mutations of this gene are associated with abnormal glycosylation within the Golgi apparatus. Alternative splicing results in multiple transcript variants.[provided by RefSeq, Feb 2009] (NCBI Entrez Gene Database, 22796)

Link: http://www.ncbi.nlm.nih.gov/gene/22796
Set type: interacting protein
Association: protein-protein associations from low-throughput or high-throughput protein-protein interaction data
Measurement: association by data aggregation

Genes (9):
- COG1 (component of oligomeric golgi complex 1)
- COG3 (component of oligomeric golgi complex 3)
- COG4 (component of oligomeric golgi complex 4)
- COG5 (component of oligomeric golgi complex 5)
- COG6 (component of oligomeric golgi complex 6)
- COG7 (component of oligomeric golgi complex 7)
- COG8 (component of oligomeric golgi complex 8)
- NRF1 (nuclear respiratory factor 1)
- UBC (ubiquitin C)
